Organism: Homo sapiens
Source: ChEA3 tissue library, liver
Content: genes co-expressed with the factor in samples of this tissue

Co-expressed genes (300):
RAB40AL, HCG22, RP11-343C2.7, CTD-2547E10.6, FAM25A, XX-FW81066F1.2, RP11-84A14.6, TEX12, SPINK7, BMS1P21, RP11-403I13.4, CCDC179, RP5-937E21.8, AC007228.8, AC005779.2, RP11-741G21.1, AC007389.1, ST13P5, HSFY2, SCGB1A1, CFAP99, GLUD1P6, FADS2B, RP11-407P15.1, RP11-212P7.1,
CALML3, RP11-343C2.9, CLCA4, PFN1P3, BP-2171C21.2, PGBD4P3, ANKRD20A17P, HNRNPA1P7, PPP1R2P2, RP11-369J21.13, RP11-475I24.9, PSPC1P1, API5P2, RP11-303G3.6, AL365273.1, RP11-382B18.5, RP11-403I13.9, CLDN34, RP13-210D15.4, RP11-157L3.6, RP11-25H11.1, PCBP2P1, AC016582.2, H3P4, CCPG1,
MRPL35P3, RP3-454G6.2, REP15, TRIM26BP, LINC00674, RP11-15B24.3, CLCP1, RP11-1221G12.2, RPL13P6, CTD-2285G11.1, OR5AK2, RPS21P4, MUC22, RP11-505K9.4, AC018735.1, FBP2, ZNF705EP, PCBP2, FAM238A, PSMB3P2, RP11-23J9.6, UBE2L2, RP11-697N18.3, ZP3RP, GPR79P,
RP11-342A23.1, YTHDF3, RP11-508N22.9, RP11-69H7.2, TSSK1B, IMPA1P1, RP4-614O4.11, RPL23AP51, ST3GAL1P1, CTD-2666L21.1, ENPP7P4, IDI2, AC213203.1, FAM25BP, RP11-73B2.6, BMS1P7, SCAMP1, MED28P7, HNRNPCP2, RP11-236F9.2, ENPP7P1, SIGLEC22P, CTD-2313N18.7, LRRC77P, DEFB109D,
RP11-98L12.2, ASB15, OR6M3P, RP11-128B16.5, NUS1P2, RP11-104G3.2, AC000095.12, MIPEPP3, GLUD1P2, IFITM4P, LMAN1L, BMS1P4, SLC6A21P, ADRB3, HNRNPA1P62, CTD-2207L17.1, FAM91A3P, ESRRAP2, ANKRD7, HMGN2P28, PTCHD3P1, AC144568.4, ANTXRLP1, OFD1P6Y, AP002884.2,
ABHD16A, ULK4P2, RP11-885B4.2, AC023908.1, RP3-465N24.5, RP11-346J10.2, RP11-100G15.12, MT1CP, RP11-553K23.2, RPL23AP34, SPDYE18, PFN1P6, CH17-478G19.2, AC010642.2, GCSHP3, AC018804.6, RNF2P1, FAM91A1, ATE1OSP, NCOR1P1, PFN1P4, RP11-77K12.5, DEFB109B, UBXN8, CTC-490E21.12,
AC092835.2, AC243587.1, HMGN2P5, AC010547.9, RP11-123K3.4, FAM238B, AC025263.3, RP11-795F19.5, AC092798.2, RP11-10G12.2, EEF1DP2, ADAD2, ZNF705A, CTC-312O10.2, SMURF2P1, RP11-605P22.1, OR5AK1P, RP11-206L10.8, ADIPOQ, RP11-478C6.2, CEP164P1, SAA2-SAA4, STRIP1, OR5BK1P, C5orf67,
CCL27, HMGN2P38, PKD1L3, VPS11, NUP210P3, RBBP4P2, POLDIP2, RP11-403P17.5, ZFP92, RP11-574E24.3, C3orf80, RP11-307N16.6, GOLGA8M, RP11-214K3.25, GNRHR, RP11-727A23.1, COX7BP2, SYNJ2BP-COX16, FAM184B, RP11-6B6.3, ACSM5P1, RP11-23J9.7, AC073135.8, CICP6, FXYD6-FXYD2,
RP11-322E11.6, BMS1P3, CRNN, C1QTNF9B, MT1DP, ADAM20P1, TRGV1, RP11-274B21.13, RP11-702H23.2, PDZK1P1, SPTLC1P1, OR7E47P, AC130709.1, OR6E1P, RP11-58C22.1, RSU1P3, OR2A1, WASHC2FP, AC093642.5, AC004381.8, RP1-37E16.12, CSNK2A3, KIAA0040, RP11-74C1.2, VN1R34P,
GJA9, RPSAP41, PGA5, ZC3H10, RP11-1281K21.2, H3-7, OR5BT1P, DPPA2P3, HMGN2P27, RPL23AP53, HMGB3P20, SUGT1P1, MT1X, BMS1P2, TSSK2, SLC30A5, OR10J7P, PPP1R2B, OR6U2P, RP11-360D2.1, ULK4P1, LIAT1, SMIM2, RP5-1065J22.4, FGF10,
AC108938.5, DYNLRB2, RP11-643G16.4, RP11-453E17.3, PDXDC1, IGKJ2, GHRL, RP11-848G14.2, RP11-262H14.11, PDE4DIPP4, RP11-1036E20.7, KRT78, RP11-434D12.1, RP11-55J15.2, RPL23AP87, RP11-143H17.1, RP11-96L14.7, RP11-763B22.3, DPPA2P4, CCDC150P1, AC010091.1, PPP1R2, LILRA3, CHMP4A, RP11-903H12.5,
RP11-353N4.5, ABCB1, RPL13AP7, PPP1R2P1, RP4-777O23.3, TRGV2, CHRNB2, PARGP1, PTMAP4, RP5-1173I20.1, FAM90A26, FDPSP7, RPS10P16, DEFB109A, RIOX1, OR2C3, ERICH6, GLUD1P3, LA16C-306E5.2, MBLAC1, SEC22B, RP11-27I1.4, IGHE, NBPF5P, LRRC74BNL

Transcription factor: NKX6-2 (NK6 homeobox 2)
